Organism: Homo sapiens
Source: ChEA3 tissue library, skin
Content: genes co-expressed with the factor in samples of this tissue

Co-expressed genes (300):
RP11-453E17.4 RP13-254B10.1 CEACAMP3 RP5-1042K10.12 AGGF1P1 RP11-553K23.2 ZNF547 RP11-700P18.2 ADAM20 ST13P16 GPR162 NEIL3 RP11-336N8.2 SPAG5 SMC4 FOLR1 TOP3A TUBB4BP2 RFC5 RP11-290L1.7 NFE2 RP1-203P18.1 CLEC4A ANLN AHCTF1
RP11-160C18.2 RAB41 ASPM AGGF1P2 TOP2A RP5-1132H15.3 SRSF10 KIF14 PCDHB17P TTI1 KIF20A NCAPG HSPA8 CENPK LL0XNC01-116E7.1 RP5-1097F14.1 CENPO KIF4A VENTXP5 CDCA8 TRIP13 NUP155 RP11-57B24.1 FOXG1 GTSE1
ACTR5 ATAD2 POLQ KPNA2 KIF18B KNSTRN NUF2 RP11-1281K21.3 CIP2A PRC1 OR6E1P MCM8 CIT DEPDC1 TROAP MAGEC2 RP11-510M2.7 CCNH ZNF17 ZNF433 HMGN2 MELK POLR1B RACGAP1 CCNB1
TUBA1B HSPA8P6 RP11-655G22.2 MTBP MRPL9P1 AC100821.1 FASTKD2 MBTPS2 KIF2C SF3B3 DIXDC1 AURKA MTHFD1 SHCBP1 PHF19 EME1 TPX2 LYPD8 NDC80 CENPF CDC27 RP11-218E15.1 CENPI DHX9 TOPBP1
POLA1 STAG3L1 ELOCP32 KNL1 CSAG1 CENPN SLF1 DENND5B B4GALNT1 DUXAP8 FANCI COPS3 RP11-626I20.1 CDCA3 DDX39A ZWILCH ZNF671 NCAPH CYP51A1P2 CR769776.3 SGO2 NSD2 CCNF SPDL1 TAF2
UTP20 TAF9P3 SIGLEC22P RPL21P136 NUP107 CDK1 ANKRD61 UHRF1 CCT5 XRCC6 APOO TMPO CSAG4 UBE2C PFN1P3 MAGEA6 WWP2 DNAJA1 KIF23 URB2 IQGAP3 EXOSC2 OR14K1 SMC2 GMPS
KIF15 CLSPN ECT2 RUMY2 AP000936.5 SNAPC1 TTK SMPD4P2 POLA2 RP11-313M3.1 PFAS RP4-583P15.14 MOK HNRNPA2B1 TRIM6 RP11-551L14.7 BRIP1 GNG3 INCENP HSPA1L PSMC4 PSMC3IP NKX6-1 CTNNAL1 CLK3P2
RP1-142F18.2 MCIDAS CKAP2L GAPDHP67 CYCSP6 DLGAP5 MAGEA3 KPNB1 TMX2-CTNND1 RP11-74C1.2 RP11-61F5.1 TFRC DTL CSE1L BRINP3 RP4-575N6.2 MTCL1P1 CKS2 RXFP2 MAGEA12 BIRC5 PRPF4 RP11-244N20.7 KIF11 SNRNP200
SUPT16H CDAN1 STIP1 RRM2 KIF22 QRFPR PBK STIL VIRMA GLYATL1P2 UAP1 FUBP1 UMPS NDC1 PTTG1 AURKB MLH1 OR14A2 RAD51 HOXB4 HMGB1P37 GEMIN5 FEN1 DDX11 PTCD2
RFC3 SNHG28 RP11-599B13.8 AL589743.1 MSTN FBXO38 GAPDHP32 GPATCH4 CDC25C CDCA2 LMNB1 TASOR2 PAICS AC005077.7 ARL6IP1 NUDCD1 RBM8A HSPA14 PRKDC AHSA1 CCDC77 SYCE2 SACS TXNDC2 RP11-571E6.4
C1QL1 ERLIN1 KIF20B OR6M1 ENO1 NCBP1 CDC20P1 RBPMSLP CEP192 DDX12P CHMP7 PNPT1 CSTF2 RP3-455J7.3 CDC6 RP11-146E13.5 RP11-428P16.2 AC015922.5 HEATR1 ERCC6L MCM4 RFC4 ASXL1 CCT3 PRUNE1P1
NOL11 SOCS4 NONOP2 NCAPD3 SNRPCP16 MAGEA2 SNRPCP20 EFTUD2 SYNJ2BP-COX16 NAA40 CENPE PTMAP3 AC004069.1 OR51B5 CCT2 PSRC1 ORC1 CDH9 RP5-836E8.1 FOXR2 CTD-2318O12.1 SNRPFP4 GNAT2 NAA11 PDCD5

Transcription factor: ZNF45 (zinc finger protein 45)
